microRNA set: Grin2b
Species: Mus musculus
Database: miEAA, NPInter mature

microRNAs (2):
- mmu-miR-6240
- mmu-miR-96-5p
